Organism: Homo sapiens
Source: miEAA, NPInter mature

microRNAs (76):
hsa-miR-105-3p hsa-miR-1236-3p hsa-miR-1250-5p hsa-miR-1283 hsa-miR-1290 hsa-miR-1296-5p hsa-miR-1299 hsa-miR-1321 hsa-miR-136-3p hsa-miR-138-2-3p hsa-miR-140-3p hsa-miR-141-3p hsa-miR-186-3p hsa-miR-187-3p hsa-miR-1912-3p hsa-miR-195-3p hsa-miR-200a-3p hsa-miR-200b-3p hsa-miR-200c-3p hsa-miR-216b-5p hsa-miR-218-1-3p hsa-miR-296-3p hsa-miR-29b-1-5p hsa-miR-300 hsa-miR-30c-1-3p
hsa-miR-30c-2-3p hsa-miR-3126-3p hsa-miR-3156-5p hsa-miR-3162-5p hsa-miR-3173-3p hsa-miR-3175 hsa-miR-3182 hsa-miR-376c-3p hsa-miR-378c hsa-miR-378h hsa-miR-378i hsa-miR-381-3p hsa-miR-382-3p hsa-miR-4257 hsa-miR-4270 hsa-miR-4326 hsa-miR-4458 hsa-miR-4500 hsa-miR-495-3p hsa-miR-498-5p hsa-miR-520f-3p hsa-miR-539-5p hsa-miR-548a-5p hsa-miR-548b-3p hsa-miR-548c-3p
hsa-miR-548d-3p hsa-miR-548g-3p hsa-miR-548h-5p hsa-miR-548i hsa-miR-548j-5p hsa-miR-548n hsa-miR-548q hsa-miR-548w hsa-miR-550a-3p hsa-miR-559 hsa-miR-573 hsa-miR-599 hsa-miR-605-5p hsa-miR-618 hsa-miR-624-3p hsa-miR-625-3p hsa-miR-646 hsa-miR-7-1-3p hsa-miR-7-2-3p hsa-miR-770-5p hsa-miR-802 hsa-miR-875-3p hsa-miR-9-5p hsa-miR-921 hsa-miR-934
hsa-miR-98-5p

microRNA set: BTF3L4
